# chr18

Organism: Homo sapiens
Source: Enrichr library Chromosome Location hg19
Set type: genes lying in a chromosome band
Resource: http://hgdownload.cse.ucsc.edu/downloads.html

Genes (411):
MTCL1 OSBPL1A MIR924 RPL17-C18orf32 LOC105372179 TIMM21 LOC101927809 IER3IP1 MIR4528 LOC284241 LINC01478 ZNF519 MIR5011 LOC400655 LINC01879 CIDEA GAREM1 DYNAP PTPN2 DIPK1C LRRC30 SLC14A1 NEDD4L LOC643542 SERPINB3
ANKRD29 LINC01922 ELAC1 SMCHD1 LOC102723376 LINC01925 TUBB6 MIR8078 MIR133A1 PHLPP1 DCC PCAT18 MC5R ANKRD30B GALR1 MAPRE2 SNORA111 SIGLEC15 CXXC1 ANKRD20A5P PTPRM SCARNA17 INO80C ZNF407-AS1 GACAT2
PSTPIP2 MIR5583-1 RAB31 LOC100192426 TXNL4A CBLN2 SALL3 MIR924HG BOD1L2 LINC01029 SLC35D4 ATP9B GAPLINC RBBP8 LINC01927 LINC01909 CDH19 LINC01477 MBD2 LOC101927168 DLGAP1-AS2 ZSCAN30 DSG2-AS1 GTSCR1 YES1
SERPINB13 LINC01601 WBP11P1 MIR4318 ZNF532 EPB41L3 AKAIN1 CNDP2 LPIN2 CDH7 LINC01539 NDC80 RNF152 MYO5B TTC39C-AS1 LINC01443 SLC35G4 KC6 WDR7 KCTD1 LOC101927410 CEP192 LOC105372038 MIR6718 LOC100505549
CCDC68 TMEM200C DSC2 MC2R IMPACT MPPE1 LOXHD1 METTL4 BCL2 ARK2C LINC00907 ONECUT2 MIR548AV TYMSOS LOC100131655 MIR4317 ZCCHC2 CABYR NFATC1 CETN1 HAUS1 POLI CYP4F35P GRP EMILIN2
LINC01387 DLGAP1-AS3 CXADRP3 NETO1 LINC01538 CPLX4 ZNF516 SNORD58B DSG1 LOC727896 SMAD7 PIK3C3 DSG2 ATP5F1A CHST9 MIR4526 KDSR TWSG1 LOC105372069 MIR302F CCBE1 APCDD1 SLC14A2 C18orf61 ROCK1P1
SMIM21 ABHD3 HRH4 ZNF521 TTR LINC01924 PIGN NDUFV2-AS1 ADCYAP1 DLGAP1-AS4 ELOA3BP TXNL1 TYMS CHMP1B ARHGAP28 L3MBTL4-AS1 TSHZ1 EPG5 MBP MIR122 MIR320C2 PSMA8 MIR4529 LAMA1 DSG3
LINC01915 LINC01919 ROCK1 COLEC12 CFAP53 CDH2 NARS1 LINC01899 MIR4527 STARD6 HSBP1L1 SERPINB5 TGIF1 MALT1 MYL12B MBD1 RPL17 SNRPD1 L3MBTL4 C18orf54 RNMT MIR3976 ZNF236 C18orf63 FECH
VAPA SKA1 SETBP1 GATA6-AS1 NDUFV2 SLC14A2-AS1 LIPG SS18 RIOK3 CBX3P2 NPC1 MEP1B ZBTB7C MIR3976HG FBXO15 AFG3L2 RNF125 LOC100505817 SNHG22 LINC01254 SYT4 MIR187 CCDC178 MOCOS MIR4741
CYB5A AQP4 MAPK4 ZNF271P ASXL3 DSCAS LDLRAD4 TNFRSF11A DOK6 PSMG2 B4GALT6 ME2 RMC1 KLHL14 MIR4743 MIR4319 MIR6788 TCF4 C18ORF21 SLC25A52 GALNT1 MIB1 RAB27B SKOR2 ACAA2
DLGAP1 MIMS1 SERPINB10 IMPA2 MIR320C1 TXNDC2 LINC01444 SNORD58C LOC644669 KATNAL2 LINC01898 MIR3591 CELF4 DSC1 LOC101927188 AQP4-AS1 SNORD58A HMSD LINC00683 CNDP1 RPRD1A LOC101927322 PPP4R1 SEH1L RELCH
RALBP1 MIR133A1HG ZNF407 LINC00470 RIT2 SNORA108 ZNF397 SLC66A2 VPS4B THOC1 DSG1-AS1 ST8SIA3 DSEL SERPINB2 OACYLP MC4R ANKRD62 ARK2N LINC01543 ELOA3P KCNG2 GATA6 PTGR3 PIAS2 POTEC
NAPG CTDP1 SMAD4 RAB12 CABLES1 LOC100505797 SPIRE1 LMAN1 DYM LINC00668 MIR3929 MIR7153 PARD6G LINC-ROR ZNF516-DT ANKRD12 MYL12A LINC01544 LOC105372068 TAF4B SERPINB12 MYOM1 LINC00526 MIR3156-2 DLGAP1-AS1
LINC00667 LOC105372028 CEP76 ATP8B1 LINC01630 PMAIP1 ZBTB14 RBFA CD226 LINC01416 LINC01917 LINC00908 SOCS6 CTIF SERPINB4 SMAD2 DTNA TPGS2 ZNF396 ALPK2 LINC01929 ENOSF1 MIR4744 PIEZO2 GNAL
LOC105372071 KIAA1328 ELOA2 LINC01541 ELOA3DP RTTN ZNF24 SERPINB7 LOC339298 PRELID3A CCDC102B RBFADN LOC101927989 HDHD2 MIR5190 LOC101927571 LINC01882 CLUL1 DSG4 ELP2 LINC01255 CTAGE1 SEC11C LDLRAD4-AS1 C18orf32
PARD6G-AS1 LINC01910 TRAPPC8 LAMA3 SLC39A6 TMX3 ADNP2 ST8SIA5 PPP4R1-AS1 MIR1-2 ESCO1 DLGAP1-AS5 CDH20 MIR4320 SNORA37 GREB1L MRO SERPINB11 LINC00305 USP14 FHOD3 MIR3975 MEX3C LINC01415 NOL4
SERPINB8 MIR1539 MIR8057 TCF4-AS1 DSC3 MIR5583-2 LOC105371998 TTC39C LOC104968399 RNF138 RAX
